Disease: frontometaphyseal dysplasia
Species: Homo sapiens
Database: Alliance of Genome Resources disease annotations
Description: An otopalatodigital syndrome spectrum disorder characterized by abnormal ossification and skeletal patterning of the axial and appendicular skeleton, facial dysmorphism, urogenital anomalies, and hearing loss.
Identifier: DOID:0111785
Synonyms: FMD
Parent terms: is a otopalatodigital syndrome spectrum disorder
Child terms with annotated genes: frontometaphyseal dysplasia 1 (1); frontometaphyseal dysplasia 2 (1)
Evidence codes: IAGP association of genotype and phenotype

Associated genes (1):
- MAP3K7 (mitogen-activated protein kinase kinase kinase 7): implicated, IAGP PMID:27426733

Further genes annotated to more specific terms (1):
- FLNA (filamin A)
